GO term: regulation of cytoskeleton organization
Species: Danio rerio
Database: Gene Ontology annotations
Description: Any process that modulates the frequency, rate or extent of the formation, arrangement of constituent parts, or disassembly of cytoskeletal structures.
Identifier: GO:0051493
Synonyms: regulation of cytoskeleton organisation
Parent terms: is a regulation of organelle organization
Regulates: regulates cytoskeleton organization
Child terms with annotated genes: regulation of actin cytoskeleton organization (130); negative regulation of cytoskeleton organization (47); positive regulation of cytoskeleton organization (47); regulation of microtubule cytoskeleton organization (54)
Aspect: biological process
Evidence codes: IBA biological aspect of ancestor; IMP mutant phenotype

Genes annotated directly (2):
- rock1 (Rho-associated, coiled-coil containing protein kinase 1): acts upstream of or within, IMP PMID:23213468
- taok1b (TAO kinase 1b): involved in, IBA

Further genes annotated to more specific terms (187):
abitram, abl1, add1, add2, add3b, alkbh4, ap1ar, apc, apc2, arhgap17a, arhgap17b, arhgap44a, arhgef10, arhgef10la, arhgef10lb, arhgef11, arhgef15a, arhgef16, arhgef19, arhgef5, arpin, atat1, atrn, baiap2a, baiap2b,
baiap2l1a, baiap2l1b, baiap2l2b, bicd1a, bora, brk1, camsap1b, camsap2a, camsap3, capzb, ccnf, ccsapa, cdc42ep1b, cdc42ep4b, cdc42ep5, cep70, cisha, clasp1a, clasp1b, clasp2, clip1a, cracd, cyfip1, cyria, dbnlb,
dync1li1, dync1li2, ect2, efna5a, efna5b, ek1, evla, evlb, fam49al, fhod1, fhod3a, fhod3b, flii, fnbp1a, fsd1, gas2l1, gas2l2, gsk3ba, gsk3bb, gsna, hip1ra, hip1rb, ift54, im:7139070, inpp5jb,
kank1a, kank1b, kank2, kank4, kat2b, klhl41a, klhl41b, limk1b, lmod1a, lmod1b, lmod2a, lmod2b, lmod3, map1aa, map1sb, map6a, map6b, map6d1, mapre1a, mapre1b, mapre3a, mapre3b, mgat1b, mid1, mlst8,
mtpn, mylka, naa20, nat9, nck1b, neb, nes, ngef, nrap, obscna, pak1, pfn1, pfn2b, plk4, ppm1f, ppp1r35, rae1, rbm24a, rhoab, rhoac, rhobtb1, rhobtb2b, rhobtb4, rhocb, rhoga,
rhpn2, rnf2, rock2a, rock2b, rttn, sass6, saxo6, scin, scinlb, senp6a, si:ch211-176g13.8, si:ch211-203d1.3, si:ch211-218o21.4, si:ch211-236d3.4, si:ch211-266i6.3, si:ch73-15b2.5, si:ch73-362m14.4, si:dkey-23k10.3, si:dkey-40c11.2, ska1, ska2, ska3, slain2, smyd2a, spast,
sptb, sptbn1, sptbn2, ssh1a, ssh1b, ssh2a, ssh2b, stil, stmn2a, stmn3, stmnd1, styxl2, synpo2a, synpo2b, synpo2lb, tbcd, tesk1a, tesk1b, thraa, thrab, tmod1, tmod2, tpra, tprb, tpx2,
trip10a, ttn.1, twf2b, vaspb, vill, wasa, wasf2, wasf3a, washc5, zgc:109889, zgc:158689, zgc:66447
